GO term: ferredoxin-NADP+ reductase activity
Species: Caenorhabditis elegans
Database: Gene Ontology annotations
Description: Catalysis of the reaction: 2 reduced [2Fe-2S]-[ferredoxin] + NADP+ + H+ = 2 oxidized [2Fe-2S]-[ferredoxin] + NADPH.
Identifier: GO:0004324
Synonyms: ferredoxin-NADP reductase activity
Parent terms: is a ferredoxin-[NAD(P)H] reductase activity
Aspect: molecular function
Evidence codes: IBA biological aspect of ancestor

Genes annotated directly (1):
- Y62E10A.6 (NADPH:adrenodoxin oxidoreductase, mitochondrial): enables, IBA
